thalamus
Homo sapiens, Harmonizome dataset TISSUES Experimental Tissue Protein Expression Evidence Scores

The largest subdivision of the diencephalon that consists chiefly of an ovoid mass of nuclei in each lateral wall of the third ventricle and functions in the integration of sensory information. (BRENDA Tissue and Enzyme Source Ontology, BTO_0001365)

Set type: tissue
Association: protein-tissue associations by integrating evidence from experimental studies
Measurement: association by data aggregation

Genes (67):
- ALDOC (aldolase, fructose-bisphosphate C)
- CLU (clusterin)
- PGAM4 (phosphoglycerate mutase family member 4)
- RTN3 (reticulon 3)
- RTN4 (reticulon 4)
- MDH1 (malate dehydrogenase 1)
- NME7 (NME/NM23 family member 7)
- NUP210L (nucleoporin 210 like)
- GFAP (glial fibrillary acidic protein)
- EML6 (EMAP like 6)
- PGAM1 (phosphoglycerate mutase 1)
- SNAP25 (synaptosome associated protein 25)
- COXFA4 (cytochrome c oxidase associated subunit FA4)
- RPL30 (ribosomal protein L30)
- RPL32 (ribosomal protein L32)
- RPL41 (ribosomal protein L41)
- CRYAB (crystallin alpha B)
- RETSAT (retinol saturase)
- MT3 (metallothionein 3)
- STATH (statherin)
- TPT1 (tumor protein, translationally-controlled 1)
- CNP (2',3'-cyclic nucleotide 3' phosphodiesterase)
- USP48 (ubiquitin specific peptidase 48)
- TTR (transthyretin)
- HSPA8 (heat shock protein family A (Hsp70) member 8)
- HSP90AA1 (heat shock protein 90 alpha family class A member 1)
- RPS27A (ribosomal protein S27a)
- BPHL (biphenyl hydrolase like)
- EIF4A2 (eukaryotic translation initiation factor 4A2)
- RPS18 (ribosomal protein S18)
- RPS15 (ribosomal protein S15)
- RPS11 (ribosomal protein S11)
- RPL34 (ribosomal protein L34)
- RPL39 (ribosomal protein L39)
- PLP1 (proteolipid protein 1)
- MBP (myelin basic protein)
- PEBP1 (phosphatidylethanolamine binding protein 1)
- SNX32 (sorting nexin 32)
- COX6A1 (cytochrome c oxidase subunit 6A1)
- RPS29 (ribosomal protein S29)
- RPS23 (ribosomal protein S23)
- RPS24 (ribosomal protein S24)
- SOD1 (superoxide dismutase 1)
- RPL37A (ribosomal protein L37a)
- TF (transferrin)
- BASP1 (brain abundant membrane attached signal protein 1)
- TUBA1A (tubulin alpha 1a)
- BEX3 (brain expressed X-linked 3)
- CALM1 (calmodulin 1)
- RPL9 (ribosomal protein L9)
- PCP4 (Purkinje cell protein 4)
- QDPR (quinoid dihydropteridine reductase)
- MYL6 (myosin light chain 6)
- NEFL (neurofilament light chain)
- NEFM (neurofilament medium chain)
- UCHL1 (ubiquitin C-terminal hydrolase L1)
- HTN3 (histatin 3)
- UBC (ubiquitin C)
- UBB (ubiquitin B)
- TMSB10 (thymosin beta 10)
- ATP5F1B (ATP synthase F1 subunit beta)
- APOD (apolipoprotein D)
- ATP5F1A (ATP synthase F1 subunit alpha)
- PSAP (prosaposin)
- B2M (beta-2-microglobulin)
- FTH1 (ferritin heavy chain 1)
- CALM2 (calmodulin 2)
